Gene set: Central scotoma (HP:0000603)
Species: Homo sapiens
Database: Enrichr library Human Phenotype Ontology
Set type: genes associated with a phenotype
Resource: http://www.human-phenotype-ontology.org/

Genes (9):
ABCA4 CACNA1F MFN2 MTRFR OPA1 PROM1 RAB28 RBP3 TMEM126A
